Organism: Homo sapiens
Source: DisGeNET, all sources
Class: Neoplastic Process

Score 0.3 or more (1):
- MYD88 (MYD88 innate immune signal transduction adaptor)

Score 0.1 to 0.3 (6):
BCL2, BTK, IGH, IL6, PAX5, CXCR4

Score below 0.1, mostly text-mined (155):
CD19, MS4A1, KRT20, TP53, MIR155, IRAK1, CXCL12, STOML2, CD27, CD40LG, HAS1, IL4, IRF4, SDC1, USP14, MYOM2, UCHL5, AKT1, ANPEP, BCR, FCER2, FCGR3A, MTOR, IL10, LPL,
MYC, PIK3CD, SYK, TP73, ZAP70, CDR3, TNFSF13, NAMPT, TNFSF13B, MALT1, SMUG1, AICDA, BACH2, ANXA5, CCND1, BCL6, BCL9, BLM, BRAF, BSG, SERPING1, CBL, CCND3, CD6, CD22,
TNFRSF8, CD38, CD40, CD70, CD79A, CD79B, CDKN2A, CD52, CRK, CRP, MAPK14, CTNNB1, CTRL, EFNB2, FGFR3, GLI2, HAS2, HCK, HCLS1, HMMR, IL1B, IL2RA, IL4R, ISG20, ITGA4,
ITGAM, KIT, MCL1, MMP8, CD200, NCAM1, NOS1, NOS2, NOTCH2, PIK3CA, PIK3CB, PIK3CG, PLCG2, POU2AF1, POU2F1, POU2F2, PRKCD, MAPK1, MAPK3, PTPRC, PXN, RAF1, CCL3, SOAT1, SPI1,
SPIB, STAT5A, STAT5B, AURKA, TNF, TNFAIP3, VEGFA, VWF, XBP1, XPO1, LAPTM5, AIMP2, TCL1A, ARID1A, TNFSF11, TNFSF10, SLC28A1, GRAP2, TCL1B, HDAC9, ANP32B, CXCL13, COLEC10, AHSA1, ADAMTS13,
ZHX2, ACSBG1, TNFRSF13B, MAPK8IP2, RNF19A, IBTK, POLDIP2, IGHV3OR16-7, IGHV4-34, IGHV3-69-1, IGHV3-23, CD274, BLNK, IRAK4, LEF1, TLR7, EGLN1, EXOC2, RAPH1, ARHGAP24, EGLN3, TNFRSF13C, PRIMA1, CLEC12A, SLC35B2,
MIR206, MIR23B, MIR363, LOC102723407, LOC102724971

Disease: Waldenstrom Macroglobulinemia
UMLS: C0024419
